Organism: Homo sapiens
Source: miEAA, GO Annotations indirect mature

microRNAs (87):
hsa-let-7a-5p, hsa-let-7b-5p, hsa-let-7c-5p, hsa-let-7d-5p, hsa-let-7e-5p, hsa-let-7f-5p, hsa-let-7g-5p, hsa-let-7i-5p, hsa-miR-1178-5p, hsa-miR-1182, hsa-miR-1200, hsa-miR-1203, hsa-miR-1243, hsa-miR-1277-5p, hsa-miR-135a-5p, hsa-miR-135b-5p, hsa-miR-190a-3p, hsa-miR-1914-3p, hsa-miR-196a-5p, hsa-miR-196b-5p, hsa-miR-218-5p, hsa-miR-30d-5p, hsa-miR-3149, hsa-miR-3163, hsa-miR-3165,
hsa-miR-3184-5p, hsa-miR-323a-5p, hsa-miR-335-5p, hsa-miR-3689d, hsa-miR-3714, hsa-miR-378a-3p, hsa-miR-378b, hsa-miR-378c, hsa-miR-378d, hsa-miR-378e, hsa-miR-378f, hsa-miR-378h, hsa-miR-378i, hsa-miR-378j, hsa-miR-3915, hsa-miR-3928-3p, hsa-miR-410-3p, hsa-miR-422a, hsa-miR-423-5p, hsa-miR-4272, hsa-miR-4299, hsa-miR-4320, hsa-miR-4324, hsa-miR-4456, hsa-miR-4458,
hsa-miR-4500, hsa-miR-4638-3p, hsa-miR-4662a-5p, hsa-miR-4710, hsa-miR-4736, hsa-miR-5011-5p, hsa-miR-5194, hsa-miR-544b, hsa-miR-548q, hsa-miR-568, hsa-miR-580-5p, hsa-miR-604, hsa-miR-6077, hsa-miR-6083, hsa-miR-615-3p, hsa-miR-624-3p, hsa-miR-647, hsa-miR-6734-5p, hsa-miR-6736-3p, hsa-miR-6738-5p, hsa-miR-6757-3p, hsa-miR-6762-3p, hsa-miR-6808-5p, hsa-miR-6839-5p, hsa-miR-6851-5p,
hsa-miR-6880-5p, hsa-miR-6893-5p, hsa-miR-7847-3p, hsa-miR-7854-3p, hsa-miR-7855-5p, hsa-miR-7978, hsa-miR-8069, hsa-miR-8071, hsa-miR-876-3p, hsa-miR-889-5p, hsa-miR-940, hsa-miR-98-5p

microRNA set: regulation of myoblast proliferation (GO:2000291)
